microRNA set: positive regulation of mitotic DNA damage checkpoint (GO:1904291)
Species: Mus musculus
Database: miEAA, GO Annotations indirect mature

microRNAs (7):
mmu-miR-5135 mmu-miR-1195 mmu-miR-1199-5p mmu-miR-3082-5p mmu-miR-1896 mmu-miR-3089-5p mmu-miR-139-5p
